Organism: Homo sapiens
Source: Enrichr library BioPlex 2017
Set type: proteins that physically interact with the named protein or belong to its complex
Resource: http://bioplex.hms.harvard.edu/

Genes (35):
APLF, BMAL2, CENPA, CHD1L, CHST12, CSNK2A1, EPB41L5, GINS3, GINS4, H2AC21, H2AX, H2BC1, H3C1, H4C1, MACROD1, MACROH2A2, MCM2, MCM4, MCM6, MCM7, MMS22L, NAA40, PARP1, POLB, RNF146,
RPA2, SPIN2B, SUPT16H, SUPT6H, TIMELESS, TONSL, TRAPPC8, WDR76, XPC, XRCC6

Gene set: SSRP1
